# alcohol dehydrogenase (NAD+) activity

Organism: Sus scrofa
Source: Gene Ontology annotations
Aspect: molecular function
Evidence codes: IBA biological aspect of ancestor; IEA electronic annotation

Catalysis of the reaction: an alcohol + NAD+ = an aldehyde or ketone + NADH + H+.

Genes annotated directly (6):
- ADH1C (alcohol dehydrogenase 1C (class I), gamma polypeptide): enables, IEA
- ADH4 (alcohol dehydrogenase 4 (class II), pi polypeptide): enables, IBA; IEA
- ADH5 (alcohol dehydrogenase 5 (class III), chi polypeptide): enables, IEA; IBA
- ADHFE1 (alcohol dehydrogenase iron containing 1): enables, IEA; IBA
- DHRS9 (dehydrogenase/reductase 9): enables, IEA
- LOC100512795 (all-trans-retinol dehydrogenase [NAD(+)] ADH7): enables, IEA

Further genes annotated to more specific terms (14):
RDH10, LOC100512656, RDH16, HSD17B6, A0A287BB58, DHRS3, SORD, RDH12, LOC100626199, A0A287APX3, RDH8, A0A287B476, SDR9C7, RDH5

Identifier: GO:0004022
Synonyms: aldo-keto reductase (NAD) activity
Parent terms: is a alcohol dehydrogenase [NAD(P)+] activity
Child terms with annotated genes: L-iditol 2-dehydrogenase (NAD+) activity (1); all-trans-retinol dehydrogenase (NAD+) activity (17)
